Organism: Dictyostelium discoideum
Source: Gene Ontology annotations
Aspect: molecular function
Evidence codes: IBA biological aspect of ancestor

Genes annotated directly (2):
- DDB_G0287153 (hypothetical protein): enables, IBA
- ubc9 (hypothetical protein): enables, IBA

GO term: SUMO conjugating enzyme activity
Isoenergetic transfer of SUMO from one protein to another via the reaction X-SUMO + Y = Y-SUMO + X, where both the X-SUMO and Y-SUMO linkages are thioester bonds between the C-terminal amino acid of SUMO and a sulfhydryl side group of a cysteine residue.
Identifier: GO:0061656
Parent terms: is a SUMO transferase activity; is a ubiquitin-like protein conjugating enzyme activity
